Gene set: 22RV1
Species: Homo sapiens
Database: Harmonizome dataset COSMIC Cell Line Gene CNV Profiles
Description: Human prostate carcinoma cell line; derived from a human prostate carcinoma xenograft (CWR22R) that was serially propagated in nude mice after castration-induced regression and relapse of the parental, androgen-dependent CWR22 xenograft. (BRENDA Tissue and Enzyme Source Ontology, BTO_0002999)
Set type: cell line
Association: gene-cell line associations by copy number variation of gene across cell lines
Measurement: copy number variation by microarray

Low copy number (2):
GALNT7 ALG1L2
